Gene list: RH30
Species: Homo sapiens
Database: Harmonizome dataset CCLE Cell Line Gene CNV Profiles
Description: Human alveolar rhabdomyosarcoma cell line. (BRENDA Tissue and Enzyme Source Ontology, BTO_0005379)
Set type: cell line
Association: gene-cell line associations by copy number variation of gene across cell lines
Measurement: copy number variation by microarray

High copy number (1183):
SAGE1, DIAPH2, COL9A1, MIR30C2, OGFRL1, LINC00472, LMBRD1, PAX3, CCDC140, MIR30A, COL19A1, PCLO, MIR4282, FAM135A, SDHAF4, SHMT2, COXFA4L2, MIR1228, R3HDM2, STAC3, LRP1, NXPH4, KCNQ5-AS1, SLC17A5, KHDC1,
DPPA5, KHDC1L, EEF1A1, KHDC3L, OOEP, DDX43, CD109, MTO1, CGAS, CTDSP2, MIR26A2, FOXO1, LINC00598, TAC3, STAT6, MYO1A, ZBTB39, ACKR5, NAB2, NEMP1, RIMS1, SMAP1, EFCAB6, EGR4, LBX2,
PCGF1, TLX2, LBX2-AS1, STAMBP, C2orf78, DUSP11, ACTG2, TPRKB, DGUOK, HK2, WBP1, AUP1, MTHFD2, DQX1, MOGS, TTC31, LOXL3, TET3, CCDC142, MRPL53, DOK1, HTRA2, MOB1A, BOLA3-DT, BOLA3,
M1AP, SEMA4F, INO80B-WBP1, C2orf81, WDR54, INO80B, RTKN, POLE4, CYP26B1, NEGR1-IT1, AVIL, EEF1AKMT3, TSFM, METTL1, CYP27B1, TULP2, KCNQ5, B3GAT2, SGPP2, FARSB, LOC100506844, ATP23, INHBC, SLC4A5, DCTN1,
DCTN1-AS1, TACR1, RAB11FIP5, MIR5000, CCT7, SMYD5, NOTO, PRADC1, FBXO41, ALMS1, NBPF6, NAT8, HENMT1, EEIG2, EMX1, SPR, DYSF, ZNF638, AGAP2, OS9, TSPAN31, AGAP2-AS1, NAT8B, MPHOSPH10, PAIP2B,
ARHGAP9, INHBE, GLI1, DDIT3, MARS1, PHOX2B, SHISA3, PDS5A, LOC401127, LIAS, SMIM14, UGDH, RPL9, UGDH-AS1, FNDC7, PRPF38B, OTUB1, SFXN5, LIMCH1, ARAP2, DTHD1, MIR4801, MARCHF9, CDK4, EVA1A,
BEND4, VAV3-AS1, DCTN2, MBD6, ZNF438, LRRTM1, DNAJB4, GIPC2, UCHL1, NWD2, PTTG2, SLC35D1, TMEM156, WDR19, SERBP1, C1orf141, IL12RB2, KLHL5, IL23R, MIR574, RFC1, FAM114A1, KLB, INSL5, DNAI4,
MIER1, DYNLT5, KIF5B, SLC25A24, MIR3117, LOC1720, RPE65, DEPDC1, NBPF4, PGCKA1, ASB17, DCAF4L1, SLC30A9, TMEM33, WDR11-DT, RELL1, PLPP4, NDUFA10, LOC150935, MIR4786, LOC344967, OR6B2, OR6B3, PRR21, COPS9,
OTOS, REG1B, SPATA17, ALMS1P1, REG3G, PIGK, TBC1D1, ARHGAP12, LOC90784, KLF3-AS1, KLF3, TLR1, TLR6, TLR10, FUBP1, NEXN, MIGA1, MIR4264, ZNF18, REG1A, ALG6, FOXD3, DLEU2L, ITGB3BP, LINC00466,
PGM1, UBE2K, SPATA42, STXBP3, PGM2, AKNAD1, MIR4682, PRMT6, IFI44, IFI44L, PTGFR, KIF5A, ZEB1-AS1, GRXCR1, ATP8A1, MIR4269, MTERF4, PPP1R7, FPGT, LOC200772, ERICH3, MIR1262, DIRAS3, STK25, DNAJC6,
WLS, SNED1, CHMP3, MIR4779, MRPL35, SNORD94, KDM3A, PTCD3, POLR1A, CD8A, CD8B, RNF103, MSH4, SNORD45A, SNORD45C, RABGGTB, SNORD45B, ACADM, ELMOD3, LHX8, CAPG, VAMP8, SH2D6, SGIP1, CHRNA9,
XPNPEP1, RHOH, NSUN7, MIR4802, RBM47, ADD3-AS1, N4BP2, ADD3, APBB2, PRLHR, MIR2467, FAM204A, PP14571, MIR149, PRDX3, SFXN4, RAB11FIP2, GPC1, RNPEPL1, CAPN10, DUSP28, GPR35, ANKMY1, MIR548Q, CASC2,
SNAR-H, GCFC2, RUMY4, PPIAL4G, ANKRD20A12P, PLPP3, USP33, AQP12B, PRKAA2, DNAH9, REG1CP, REG3A, MGC16025, C8B, ASB1, MCEE, AQP12A, IFT54, NEGR1, MIR4441, SLC44A5, MIR4794, TGFA, THNSL2, SPMIP9,
EIF2AK3, FOXI3, MXD1, ASPRV1, FUNDC2P2, SUCLG1, DNAH6, GPSM2, SCARNA2, TMEM167B, TAF13, CFAP276, ANKRD53, CD207, OR7E91P, TEX261, CLEC4F, FIGLA, ATP6V1B1, WDR47, VAX2, GSTM4, TRABD2A, PIP4K2C, ELAPOR1,
ADRA2A, RPL13AP6, EPC1, SHOC2, MIR4680, BBIP1, PDCD4-AS1, PDCD4, PLPPR5, ANO7, SEPTIN2, ADGRL2, PASK, AK4, HDLBP, AGXT, MAB21L4, GADD45A, GNG12, SHISA6, MAT2A, LOC100630918, GGCX, ANGPTL3, GNG12-AS1,
TGOLN2, IMMT, BRINP1, SMYD1, FABP1, KRCC1, MIR4780, FARP2, ST3GAL5, TWIST2, FLJ43879, ACSL3, RETSAT, ADGRL4, ST6GALNAC3, LOC284950, VAMP5, TMEM150A, C2orf68, RNF181, ATOH8, USP39, SFTPB, GNLY, PDE4B,
ZZZ3, RNU5D-1, RNU5E-1, GPAM, MOGAT1, UOX, SAMD13, DNASE2B, SMNDC1, SMC3, DUSP5, RBM20, MIR4681, MXI1, BOK, WDR11, SORCS1, NANOS1, SNORA19, EIF3A, TLR4, CACUL1, DENND10, EXOC6B, ST6GALNAC5,
SSX5, TIAL1, SNORA70C, BAG3, LRRFIP1, NTNG1, RGS10, ATP6V1G1, WHRN, ATG4C, MIR744, MLPH, MAP2K4, FYB2, MIR3671, MIR101-1, C8A, SLC71A1, SLC35A3, SASS6, AGL, LINC01107, CTNNA2, SNX7, RAVER2,
EFCAB7, CACHD1, RPIA, MIR4436A, ANKRD36BP2, GPR61, GNAT2, MIR197, SYPL2, CYB561D1, ATXN7L2, AMIGO1, GNAI3, AMPD2, PSMA5, MCMBP, SEC23IP, LOC643387, HES6, PER2, LOC151174, CELSR2, PSRC1, SARS1, MYBPHL,
SORT1, TMSB10, TMEM268, DTX3, B4GALNT1, ARHGEF25, SLC26A10P, ZEB1, LEPROT, TRIM32, COL6A3, DBT, PDCD1, RTP5, RBM44, ROR1, RAMP1, ANAPC1P1, ILKAP, DOCK7, USP1, L1TD1, ESPNL, SCLY, KANK4,
REEP1, UBE2F, UBE2F-SCLY, KLHL30, TACSTD2, OMA1, LOC100129138, PRKACB, ZDHHC6, MIR4440, LINC00670, ZFP37, THAP4, GNG5, RPF1, CTBS, LINC01555, ZNHIT6, CCN1, TM2D1, TTLL7, MIR4483, PLEKHS1, DCLRE1A, NHLRC2,
CASP7, HABP2, NRAP, SSX2IP, PRLH, RAB17, INPP5F, PCYOX1, SNRPG, TIMCC, TIA1, ELAC2, LRRC39, TRMT13, MCOLN2, LPAR3, PRTFDC1, MYOCD, THNSL1, ENKUR, ADD2, ARHGAP44, LMO4, LINC01140, AKNA,
KIF12, AMBP, HS2ST1, MIR137, MIR2682, MIR137HG, ZNF618, DNAJA1P5, OLFM3, ENO4, MIR455, ODF2L, CLCA2, MIR5698, PALMD, PNLIP, PNLIPRP1, PNLIPRP2, PNLIPRP3, SPMIP5, C9orf152, VAV3, PALM2AKAP2, AK5, KCMF1,
FLJ31662, COPS8, LOC100505478, MIR4295, LOC729987, COL24A1, SLC31A2, FKBP15, MIR553, RTCA, TNFSF8, POLE3, ALAD, HDHD3, CCDC172, GFRA1, BSPRY, RGS3, C9orf43, LOC728323, NFIA, TCF7L1, HSD52, JUN, MYSM1,
JUN-DT, PCBP1, PCBP1-AS1, LINC00869, H2BC18, HDAC4, ACSL5, PRPF4, RNF183, CEPT1, DRAM2, LINC01160, WDR77, C1orf162, CDRT15P1, COX10-DT, SLC46A2, WDR31, CLCC1, GRK5, KCTD8, DAB1, ADRB1, TRUB1, FHIP2A,
AFAP1L2, KCNA3, ATG4B, DTYMK, LOC646626, BCL10, MIR32, ABITRAM, SRGAP2B, CLCA4, LRIF1, CD53, CTNNAL1, CLCA1, ORM2, SH3GLB1, MIR4423, MCOLN3, SYDE2, C1orf52, ASTN2-AS1, DNAI3, ACTL7B, ACTL7A, LINC01364,
LINC00474, TYW3, SELENOF, TXNDC8, TNFSF15, ELP1, SHTN1, EMX2, VAX1, KCNK18, MIR3663, EXTL2, EMX2OS, DPH5, SLC30A7, S1PR1, SLC18A2, TNC, KIF1A, PTPN3, TCF7L2, RAD23B, KLF4, COL27A1, CDKN1B,
LOC100129620, C2orf42, PCDH7, CDC26, MIR4711, CYP2J2, HOOK1, GBP3, SLC31A1, DENND2D, CHI3L2, PGBP, CIMAP3, OVGP1, HSPA12A, DELEC1, C1orf87, HS3ST3A1, RWDD3, KCNA10, KCNA2, CYMP, PROK1, SLC16A4, LAMTOR5,
KCNC4, LOC440600, RBM15, TXN, LGALS9B, INKA2, INKA2-AS1, DDX20, RAP1A, ATP5PB, MIR2110, TDRD1, UBE2U, F3, VWA2, TLCD4, FRRS1L, TMEM245, CCDC186, CLCA3P, MGC27382, EPB41L4B, FAM225A, FAM225B, NDN,
INIP, GPR88, LINC01349, VCAM1, PDZD8, ALG14, HSDL2, PLPPR4, MIR548D2, MIR548AA2, AKR7A2P1, MTRNR2L1, LINC01816, VTI1A, PTBP2, MIR613, GPR19, KIAA1958, SNX30, TNNI3K, FPGT-TNNI3K, ABCD3, CDRT15L2, C1orf146, BTBD8,
RPAP2, GLMN, EPHX4, BRDT, MIR4731, PAPPA, BCYRN1, ING5, LRIG2, FLJ36000, MRPL19, ABLIM1, CDRT15, MGC12916, CNN3, LOC729970, SLC16A1, LPAR1, NEU4, COX10, MUSK, CDC14A, LGALS9, SNORD21, PIN1P1,
CSF1, GTF2B, RBMXL1, SUSD1, KYAT3, PKN2, SLC6A17, APOLD1, CRYZ, SVEP1, TLCD4-RWDD3, MIR186, DDX47, ZRANB2, MIR614, LOC100506314, ZRANB2-AS1, GPRC5D, HTR7P1, ADGRB3, FAM234B, GSG1, NUDT4B, LOC100131564, DR1,
CDRT4, GNG10, GFI1, EVI5, DNAJC25, DNAJC25-GNG10, MEIS3P1, LOC643441, HS3ST3B1, SLC44A3, WNT2B, ANKRD13C-DT, MIR4256, TVP23C, LRRC40, CREBL2, MIR4668, LRRC7, OR2K2, KSR1, DPYD-AS1, ST7L, FRRS1, RPL5, SNORA66,
ARHGAP29, LRRC37A5P, TMED5, CCDC18, LYRM9, NOS2, AHCYL1, STRIP1, ALX3, UBL4B, GSTM3, EPS8L3, MIR760, GCLM, NAGK, JAK1, CAPZA1, TAFA3, RHOC, MOV10, PPM1J, MIR4522, WSB1, CCDC144CP, ABCA4,
COL11A1, RNPC3, MTF2, RPL13AP20, HEBP1, FBXW10B, NATD1, TMEM11, TEKT3, LOC100129046, FNBP1L, DIPK1A, ANKRD13C, SHOC1, HIPK3, TVP23C-CDRT4, UGCG, ZNF483, CTH, CDRT7, USP22, SMCR5, LEPR, CCDC144NL, BCAR3,
TSHB, TSPAN2, KCND3, PTBP3, GPRC5A, MIR33B, DHRS7B, SREBF1, TECTB, SRSF11, TRIM16, PTGER3, TBC1D3P5, ATRNL1, PMP22, TBC1D26, GSTM5, CDRT15P2, KRT16P3, FAM27E5, PYY2, NLK, ECPAS, CHIAP2, LINC00571,
UFM1, PTGR1, ZNF883, DNTTIP2, KCNJ12, KCNJ18, SPECC1, HSP90B3P, CDC7, HFM1, LOC285074, AKAP10, MAGI3, NGF, MAP2K3, MIEF2, SHMT1, SMCR8, TOM1L2, SACK1G, LRRTM4, ZNF286A, CHIA, D2HGDH, ALDH3A1,
FLII, LLGL1, ALKBH5, MYO15A, ATPAF2, DRG2, GID4, PEMT, CASQ2, VANGL1, NHLH2, KRT17P5, SIKE1, SYCP1, ZRANB2-DT, LRRC8C-DT, LRRC8C, GEMIN8P4, LRRC8D, TOP3A, PRPSAP2, ADORA3, FBXW10, TVP23B, DRC3,
SLC47A2, ALDH3A2, SLC5A10, FOXO3B, PLD6, COPS3, ULK2, DDX12P, GBP7, MIR573, GBP2, LOC100505912, LINC00366, SLC22A15, LRRC37A2, PPARGC1A, EVPLL, NRAS, CSDE1, GBP5, GBP1P1, GBP6, FLCN, LRRC8B, ZNF326,
TGFBR3, NHLRC3, RAI1, GUCY2GP, LOC642846, CD101, TTF2, TRIM45, MIR942, RASD1, NT5M, MED9, NSF, LRRIQ3, ZNF286B, TRIM16L, MPRIP, LHFPL6, TNFRSF13B, CD58, MAB21L3, CYTOR, GBP4, SYT6, PHTF1,
CD2, MIR320B1, LRRC4C, GBA3, ADGRA3, TRIM33, TBC1D28, AMPD1, SLC47A1, EPN2-AS1, EPN2-IT1, PZP2P, LINC00987, PZP, PROSER1, MIR4305, VTCN1, COG6, COL8A1, LINC00548, STOML3, LINC00332, DPYD, BARHL2, ATP1A1,
ATP1A1-AS1, GAL3ST2, PHC1, M6PR, KLRG1, CLEC6A, RIMKLB, PTGFRN, FREM2, RNF112, BCAS2, WDR3, DENND2C, CTTNBP2NL, H2BP1, FCGR1BP, B9D1, MIR1180, MFAP4, MAPK7, FAM106A, ZNF644, LINC02693, A2M-AS1, A2M,
LINC00612, MAN1A2, BCL2L15, PTPN22, OLFML3, AP4B1, RSBN1, AP4B1-AS1, HIPK1, DCLRE1B, EPN2, GSTM2, TMCO5B, IGSF3, CLEC4E, CLEC4D, AICDA, MFAP5, A2ML1, ZNF624, CCDC7, GDAP2, RUMY2, CCDC144BP, TBX15,
TENT5C, ASTN2, GRAP, SPAG17, GREM1, CABCOCO1, WARS2, ACTG1P4, EMBP1, APRG1, LGALS9C, OR5H14, OR5AC2, OR5H1, OR5H15, GABRR3, LGI2, USP32P2, SEPSECS, SEPSECS-DT, CCDC149, ADAM30, MIR4275, OR5H6, SCG5,
LINC00622, AMY2B, TBC1D19, STIM2, NTM, SOD3, SMIM20, LINC01559, NSFP1, OR5K1, CLDND1, GPR15, OR5K2, CPOX, ST3GAL6-AS1, HSD3B2, HAO2, HSD3B1, ZNF697, PI4K2B, ARL6, NBPF7P, REG4, HMGCS2, GBP1,
OR5K4, FMN1, OR5H2, OR5K3, RIOX2, CRYBG3, CCKAR, RBPJ, CLECL1, CLEC2A, CLEC2B, CLEC12B, CLEC12A, KLRF2, KLRF1, ANAPC4, CD69, CLEC1B, CLEC2D, KLRB1, LOC374443, SEL1L3, DCLK3, EPM2AIP1, GOLGA4,
ST3GAL6, ZNF705A, CLEC4A, POU5F1P3, LINC00937, KRTAP9-8, HSD3BP4, NOTCH2, SLC34A2, ZCCHC4, CLEC1A, CLEC9A, CLEC7A, TRANK1, OLR1, MLH1, GABARAPL1, DCBLD2, TMEM52B, MIR128-2, LRRFIP2, KLRC4, FOXJ2, C3AR1, NECAP1,
NANOG, NANOGNB, CLEC4C, NUTM2G, STAC, GRIN2B, KRTAP9-3, EMP1

Low copy number (629):
FOXL3-OT1, FLJ44511, UNCX, LOC442497, MIR339, TSC1, CYP2W1, PDGFA, ZFAND2A, MORC4, FAM20C, COX19, GET4, ADAP1, SUN1, PRKAR1B, DNAAF5, NTAQ1, FBXO32, ZHX1, C8orf76, ZHX1-C8orf76, HMX2, BUB3, ZC3H3,
ELF4, GPR146, GPER1, FAM91A1, ATAD2, KLHL38, TMEM65, FER1L6-AS1, CLDN2, CIT, PAG1, ESX1, ARHGAP22, APBA1, FREM1, RNF139, TYW2, NDUFB9, TATDN1, DUX4L4, TANC2, HMX3, RB1CC1, GABRA3, SLC6A10P,
LOC286437, SLC25A53, ZCCHC18, PLP1, TMSB15B, FAM199X, H2BW2, RAB9B, HSP90AA4P, PCMTD2, CHLSN, ANXA13, HLA-DQA1, SOX17, LINC00858, GHITM, GPR15LG, LRIT1, LRIT2, CDHR1, FRG2, CYP4V2, KLKB1, FLJ38576, TLR3,
NRK, LDLRAD4, TEX13A, TCEA1, MRPL15, LYPLA1, RP1, ATP6V1H, CCSER2, RGR, SGCB, SPATA18, LRRC66, DCUN1D4, SUMO1P1, ZNF217, F11, MOS, SNORD54, RPS20, SBF1P1, TRIML2, ZFP42, TRIML1, PCMTD1,
LNX1-AS1, TMEM68, RGS20, TGS1, USP46, F11-AS1, MTNR1A, PFDN4, RASL11B, CHCHD7, SDR16C5, LINC00968, PLAG1, LINC01618, ERVMER34-1, RPL21P44, LNX1-AS2, RNU6-35P, FIP1L1, SNORA26, DANCR, MIR4449, LOC339975, LOC285768, LOC286177,
CYP7A1, LINC00588, UBXN2B, PDGFRA, PENK, BPNT2, CIMIP1, CHIC2, ZNF595, ZNF596, FBXO25, TTC29, OPRK1, PPP4R1L, DAOA, DAOA-AS1, SPO11, MTRNR2L3, ELFN1, RNU6-34P, RNU6-33P, ZBP1, INTS1, PSMG3, TFAMP1,
PSMG3-AS1, TMEM184A, MAFK, NSMAF, SDCBP, FRG1, LOC100507651, STAM, GSX2, ZNF462, LRRC30, ZNF718, TOX, RBM38, SORBS2, MIR4655, DOK5, MIR4532, PMEPA1, PCK1, CYP24A1, MICALL2, CTCFL, ANKRD20A5P, CXADRP3,
MIR3156-2, MAB21L2, LOC100192426, KDR, GNAS, GNAS-AS1, MIR296, MIR298, LINC00668, LOC340017, PRMT9, RAE1, FER1L6, STX16-NPEPL1, STX16, NPEPL1, LINC00526, RAB22A, CYP4F35P, LNX1, ST18, CA8, LOC100130298, LOC100506384, MIR4526,
NELFCD, POTEC, PLRG1, FGG, FGA, ARHGAP28, RPL23AP53, GRIA2, TMEM184C, EDNRA, MIR4799, APCDD1L, NPY2R, AKAIN1, MIR3976, DHX15, TMEM200C, MYT1, TYW1, GLRB, ZBTB14, PPP1R3D, FAM217B, MIR5190, LDLRAD4-AS1,
SYCP2, LYN, MIR4317, XKR4, RAB2A, EDN3, LRAT, RBM46, CTSZ, ATP5F1E, ZNF831, SFRP2, TLR2, RNF175, LINC00667, FGB, PDGFC, SNORD73A, PRSS48, MIR4533, MTSS1, OR4N4, MIR548T, MAP9, VAPB,
GUCY1B1, ASIC5, TDO2, MC2R, ZNF519, MC5R, PPID, C4orf46, ETFDH, EPB41L3, MIR3688-2, MIR3688-1, MIR646HG, CDH26, DLGAP1-AS1, SLMO2-ATP5E, PRELID3B, TUBB1, ANXA2P1, SH3D19, RPS3A, FNIP2, TIGD4, NAF1, CHD7,
TMEM144, RXFP1, DLGAP1-AS3, MIMS1, TSHZ2, GASK1B, TGIF1, MND1, TRIM2, KIT, ANKRD30B, RBM41, DNAAF6, PRPS1, FHIP1A, PSMD10, APCDD1L-DT, COL4A5, LUZP4, IL13RA2, MIR764, SNORA35, MIR1912, MIR1911, MIR1298,
MIR448, MIR1264, DLGAP1-AS5, RNMT, RAPGEF2, MIR3140, MIR4453, MIR4453HG, VSIG1, TSC22D3, TEX13B, LAMA1, SCFD2, TMA16, TKTL2, TRPC5OS, IRS4, FHDC1, FAT1, FAM110B, IL1RN, DCHS2, COL4A6, ALG13, MIR4329,
SLC6A14, AGTR2, KCNE5, NXT2, CT83, ZDHHC9, ANP32CP, TMEM131L, PXDNL, TMEM154, NUP62CL, ATG4A, ARFIP1, ALLC, NPY1R, NPY5R, PLS3, SERTM2, CAPN6, AMOT, MIR1277, LINC00964, ZNF572, SQLE, TRIB1,
GUCY2F, RBMXL3, SASH3, XPNPEP2, UTP14A, GUCY1A1, TRPC5, DCX, CRIPTO3, RTL9, ZCCHC12, IL13RA1, WASHC5, PGRMC1, SLC25A5, SLC25A5-AS1, C3orf38, ZNF654, APLN, BCORL1, PPP2R2C, SEPTIN14P20, MSMO1, MIR578, GK3,
FAM218A, AMMECR1, SNORD96B, MIR3976HG, LONRF3, RNF113A, UPF3B, NKAP, NKAPP1, TMEM255A, ZBTB33, ACSL4, RPL39, SNORA69, SOWAHD, KLHL13, CGGBP1, TRIM61, FBXW7, SOX18, RGS19, LKAAEAR1, TCEA2, MIR941-1, MIR941-4,
MIR941-3, MIR941-2, KLHL2, TPD52L2, ABHD16B, TRIM60, C20orf204, UCKL1, MIR1914, ZNF512B, MIR647, UCKL1-AS1, PRPF6, SAMD10, APELA, OR4M2, IMMP2L, FAM149A, LHFPL1, WDR44, SMARCA1, ATP1B4, MIR766, LAMP2, RHOXF1,
NDUFA1, UBE2A, STEEP1, PRR32, NSMCE2, NPBWR2, OPRL1, TMEM192, MID2, ARHGAP10, DCLK2, CHRDL1, DOCK11, AKAP14, SEPTIN6, NKRF, KIAA1210, SPMIP2, SACK1A, MIR4663, SACK1A-AS1, TBC1D31, MAD1L1, RIPPLY1, ZGPAT,
SLC2A4RG, LIME1, DNAJC5, KLF10, MIR4471, PABPC1, AZIN1, MIR548A3, RRM2B, MIR5680, UBR5, MIR4756, MIR3978, DCAF12L1, SLEAR, ZNF706, NACA4P, CUL4B, CT47A10, CT47A11, CT47A12, CT47A6, GLUD2, CT47A8, CT47A9,
CT47A1, CT47A5, CT47A2, CT47B1, CT47A3, CT47A4, CT47A7, SLC25A43, RAB33A, RADX, TBC1D8B, ARFRP1, PHACTR3, SNX31, GSDMD, NAPRT, MROH6, DERL1, FBXO43, POLR2K, COX6C, YWHAZ, ANKRD46, DSCC1, POP1,
TLL1, CPE, MCTS1, C1GALT1C1, THOC2, SH2D1A, PHF6, CCDC160, MIR19B2, MIR18B, MIR92A2, MIR363, MIR20B, MIR106A, HAS2-AS1, HAS2, ANXA10, DDX60, SLC25A14, ZNF280C, AIFM1, GPR119, RBMX2, RNF128, ACTRT1,
LYPD2, THEM6, SLURP1, SERPINF2, CYP11B1, LY6E, CYP11B2, LY6S-AS1, LY6E-DT, CBR4, LY6H, ODF1, HPF1, ZNF696, MAFA, ZFP41, GLI4, RPA1, RNF19A, SPAG1, BHLHA9, TRARG1, ERICH5, RPL30, SNORA72,
RIDA, PIP4P2, TMEM164, MIR22HG, WDR81, MIR22, TLCD2, HTR2C, TIGD5, HLA-DQB1, HPRT1, MIR4661, GPC4, TFDP3, USP26, OR13H1, ENOX2, DDX60L, NR3C2, TAF2, UTP23, RAD21-AS1, MIR3610, ARC, GML,
SH3RF1, LY6K, LOC100288181, PSCA, COL14A1, MTBP, MTDH, PTPRM, TOP1MT, EEF1D, DEPTOR, KCNS2, NECAB1, MYO1C, PITPNA-AS1, OTUD6B, INPP5K, CCN3, PAK3, PRPF8, SCARF1, RILP, LRCH2, PYCR3, CALB1,
XIAP, LOC100129520, SLC26A7, LRRC69, MTERF3, HS6ST2-AS1, IGSF1, ARHGAP36, LINC01387, RIPK2, AADAT, RAD21, H2BW1, AARD, MRPL13, SERPINF1, ADGRB1, RGS22, TSPYL5, FSBP, LAPTM4B, RBM12B, RBM12B-AS1, TMEM67, SMYD4,
RHPN1-AS1, RHPN1, ENPP2, NIPAL2
